# amegakaryocytic thrombocytopenia, congenital, 2

Organism: Homo sapiens
Source: GenCC gene-disease validity submissions

Genes (1):
- THPO (thrombopoietin): definitive (semidominant, ClinGen) PMID:8627177 PMID:20529857; supportive (autosomal dominant, Orphanet) PMID:29191945

Identifier: MONDO:0957575
